GO term: negative regulation of myofibroblast differentiation
Species: Gallus gallus
Database: Gene Ontology annotations
Description: Any process that stops, prevents or reduces the frequency, rate or extent of myofibroblast differentiation.
Identifier: GO:1904761
Synonyms: down regulation of myofibroblast cell differentiation; down regulation of myofibroblast differentiation; down-regulation of myofibroblast cell differentiation; down-regulation of myofibroblast differentiation; downregulation of myofibroblast cell differentiation; downregulation of myofibroblast differentiation
Parent terms: is a negative regulation of cell differentiation; is a regulation of myofibroblast differentiation
Regulates: negatively regulates myofibroblast differentiation
Aspect: biological process
Evidence codes: IEA electronic annotation

Genes annotated directly: involved in, IEA (4):
PDCD4, RB1, TP53INP1, TSKU
